Organism: Gallus gallus
Source: Gene Ontology annotations
Aspect: biological process
Evidence codes: IEA electronic annotation

Genes annotated directly (1):
- ZDHHC17 (zinc finger DHHC-type containing 17): involved in, IEA

Further genes annotated to more specific terms (4):
- AGT (angiotensinogen)
- CYFIP2 (cytoplasmic FMR1 interacting protein 2)
- AGTR2 (angiotensin II receptor type 2)
- CYFIP1 (cytoplasmic FMR1 interacting protein 1)

GO term: regulation of neurotrophin TRK receptor signaling pathway
Any process that modulates the frequency, rate or extent of the neurotrophin TRK receptor signaling pathway.
Identifier: GO:0051386
Synonyms: regulation of nerve growth factor receptor signalling pathway; regulation of NGF receptor signaling pathway; regulation of NGF receptor signalling pathway
Parent terms: is a regulation of signal transduction; is a regulation of cellular response to growth factor stimulus
Regulates: regulates neurotrophin TRK receptor signaling pathway
Child terms with annotated genes: negative regulation of neurotrophin TRK receptor signaling pathway (2); positive regulation of neurotrophin TRK receptor signaling pathway (2)
